Set: Lung Inflammation MP:0001861
Species: Mus musculus
Database: Enrichr library MGI Mammalian Phenotype Level 4 2024
Set type: genes associated with a phenotype
Resource: http://www.informatics.jax.org/

Genes (149):
Lep Klrc1 Il2ra E2f2 Atf3 Runx1 Trp53 Pip4k2c Sting1 Usp38 LINC00261 Clca1 Jam3 Lat Aire Enpp3 Dpp4 E2f3 Tlr5 Cxcr3 Rora SERPINB1 Rela Gprc5a Bpifa1
Lta Ackr3 Traf4 Alox8 Bloc1s6 Abcg1 Tmprss2 Inpp5d Bcl6 Lgals3 Cyba Lpar2 Timp1 Rgs3 Gba1 Nfe2l2 Dusp1 Gpc3 Ltb4r1 Runx3 Tgfb1 Cd44 Csf2 Foxp3 Zap70
Efs Bmi1 Thbs1 Mir155 Mmp9 Ccr1 Stat1 Apoe Foxo3 Sh3bp2 Dtx1 Il22 Cebpe Tnfaip8l2 Cox4i2 Ahr Lepr Tnfrsf1b Cmklr1 Cish Git2 Ndfip1 Stard7 Ptpn6 Hmox1
Nckap1l Rag2 Fcgr2b Tlr7 Crocc Zmynd10 Clec4d Bin3 Ffar2 Nedd4l Abl1 Cav1 Clec7a Fen1 Csf2rb Tank Rnf128 Cftr Il33 Mmp10 Cd163 Usp25 Scara5 Man2a1 Asah1
Mark2 Crlf2 Vip Mir223 Ampd3 Gpr132 Sirt1 Hoxa5 Copa Cd59a Ptprc Csf2ra Ptx3 Tk1 Dkc1 Cd1d1 Sftpa1 Tnf Ncf2 Prdx3 Lipa Map3k14 Akr1c6 Neil2 Tnfrsf1a
Ikzf1 Col1a1 Cd72 Wfdc2 Relb Hck Sftpd Nfkb1 Arih2 Nfkb2 Sharpin Fbn1 Akna Ace2 Tlr4 Il2 Dusp22 Wwtr1 Smad9 Kl Lpo Ikbke Uaca Foxf1
